Organism: Mus musculus
Source: miEAA, miRWalk GO mature

microRNAs (2):
mmu-miR-30e-5p, mmu-miR-122-5p

microRNA set: GO0050832 defense response to fungus
